Organism: Mus musculus
Source: PanglaoDB
Organ: Skeletal muscle
Germ layer: Mesoderm

Canonical markers (1):
- Chodl (chondrolectin)

Other markers (89):
- Acta1 (actin alpha 1, skeletal muscle)
- Actc1 (actin, alpha, cardiac muscle 1)
- Actn2 (actinin alpha 2)
- Actn3 (actinin alpha 3)
- Adam12 (ADAM metallopeptidase domain 12)
- Ankrd1 (ankyrin repeat domain 1)
- Ankrd2 (ankyrin repeat domain 2)
- Arhgap26 (Rho GTPase activating protein 26)
- Capza3 (capping actin protein of muscle Z-line subunit alpha 3)
- Cav3 (caveolin 3)
- Cdh15 (cadherin 15)
- Ckm (creatine kinase, muscle)
- Clock (clock circadian regulator)
- Cmklr1 (chemerin chemokine-like receptor 1)
- Cxcr4 (C-X-C motif chemokine receptor 4)
- Des (desmin)
- Dll1 (delta like canonical Notch ligand 1)
- Dmd (dystrophin, muscular dystrophy)
- Dock1 (dedicator of cytokinesis 1)
- Dock5 (dedicator of cytokinesis 5)
- Edn1 (endothelin 1)
- Eno3 (enolase 3, beta muscle)
- Fhl2 (four and a half LIM domains 2)
- Flnc (filamin C, gamma)
- Gata4 (GATA binding protein 4)
- Gata5 (GATA binding protein 5)
- Il4 (interleukin 4)
- Il4ra (interleukin 4 receptor, alpha)
- Iqsec1 (IQ motif and Sec7 domain 1)
- Itga3 (integrin alpha 3)
- Itga7 (integrin alpha 7)
- Lama2 (laminin, alpha 2)
- Lamb1 (laminin B1)
- Ldb1 (LIM domain binding 1)
- Ldb3 (LIM domain binding 3)
- Mef2a (myocyte enhancer factor 2A)
- Mef2b (myocyte enhancer factor 2B)
- Mef2d (myocyte enhancer factor 2D)
- Mmp2 (matrix metallopeptidase 2)
- Mmp9 (matrix metallopeptidase 9)
- Mrc1 (mannose receptor, C type 1)
- Mstn (myostatin)
- Myf5 (myogenic factor 5)
- Myf6 (myogenic factor 6)
- Myh1 (myosin, heavy polypeptide 1, skeletal muscle, adult)
- Myh14 (myosin, heavy polypeptide 14)
- Myh4 (myosin, heavy polypeptide 4, skeletal muscle)
- Myh7 (myosin, heavy polypeptide 7, cardiac muscle, beta)
- Myh8 (myosin, heavy polypeptide 8, skeletal muscle, perinatal)
- Myl1 (myosin, light polypeptide 1)
- Mylpf (myosin light chain, phosphorylatable, fast skeletal muscle)
- Myod1 (myogenic differentiation 1)
- Myog (myogenin)
- Myoz1 (myozenin 1)
- Nbr1 (NBR1, autophagy cargo receptor)
- Neb (nebulin)
- Nid1 (nidogen 1)
- Nid2 (nidogen 2)
- Notch3 (notch 3)
- Nphs1 (nephrosis 1, nephrin)
- Nppa (natriuretic peptide type A)
- Nppb (natriuretic peptide type B)
- Or52ab4 (olfactory receptor family 52 subfamily AB member 4)
- Pax3 (paired box 3)
- Pax7 (paired box 7)
- Pld1 (phospholipase D1)
- Popdc2 (popeye domain containing 2)
- Prkcq (protein kinase C, theta)
- Ptgir (prostaglandin I receptor (IP))
- Ptk2 (PTK2 protein tyrosine kinase 2)
- Pxn (paxillin)
- Pygm (muscle glycogen phosphorylase)
- Six1 (sine oculis-related homeobox 1)
- Six4 (sine oculis-related homeobox 4)
- Sulf1 (sulfatase 1)
- Tcap (titin-cap)
- Thbs4 (thrombospondin 4)
- Tmod4 (tropomodulin 4)
- Tnnc1 (troponin C, cardiac/slow skeletal)
- Tnnc2 (troponin C2, fast)
- Tnni1 (troponin I, skeletal, slow 1)
- Tnni2 (troponin I, skeletal, fast 2)
- Tnnt1 (troponin T1, skeletal, slow)
- Tnnt3 (troponin T3, skeletal, fast)
- Tpm2 (tropomyosin 2, beta)
- Trio (triple functional domain (PTPRF interacting))
- Ttn (titin)
- Washc1 (WASH complex subunit 1)
- Wipf1 (WAS/WASL interacting protein family, member 1)

Cell type: Myocytes
